# PMC7876141-41467 2021 21081 MOESM10 ESM.xlsx-Terms With Genes Up SV-Symbol

Organism: Homo sapiens
Source: Enrichr library Rummagene signatures
Set type: gene sets mined from supplementary tables of open-access papers
Resource: https://rummagene.com/

Labelled up (1433):
DDX47, SACS, ATP5PD, TPRKB, EIF1AD, DRG1, KLHL8, RPL36, MND1, DNAJC10, XPO5, ZNF182, FKBP7, PRPF38B, WDR12, PCID2, TAS2R14, PSMA3, N4BP2L2, SSX7, DDX18, GNPNAT1, PFDN4, BAZ1B, ASCC3,
NRAS, CHD1, CNTLN, MED8, SF3B6, SP3, EIF2S1, BIRC6, PYCR1, NCBP2L, ZNF551, CUL3, EXOSC9, MRTO4, CEP192, LIAS, UTP15, TAF1A, PSMA1, ZNF449, PEX13, EGF, ATR, BCAS2, SSX3,
KANSL2, RBM27, SPSB2, HS2ST1, ATP6V1C1, BTAF1, HEATR1, PHF14, DLGAP5, ITGB3BP, ATP7A, SLC30A4, DUSP11, CHAF1B, MRPS10, FBXO11, ALAS1, DDX50, ARPC1A, POLE3, PSME4, ZFAND2A, ATF4, TBX1, NKX3-2,
KIN, UTP4, MIX23, ABHD3, KDM4F, KTI12, UBE2T, NAT10, LYST, SLF1, RAD51, EXOC8, EIF2B3, RLIM, RYK, ZNF90, PRR11, NES, SMC2, TAF11, MIER1, RPAP2, EIF4E, MITD1, CDC25A,
UBR3, OSGEPL1, UBE2V2, WARS1, HAUS6, HDX, ZNF722, DHX35, METAP1, SSB, ERCC6L2, ZNF773, MRGBP, GHRH, TEX12, BBS7, SLC25A14, PPP2R3C, PTCD2, PRC1, HSP90AB1, CENPA, CTAG1A, FASTKD4, SNRPG,
MED21, MRPL9, NAA15, SMN2, CENPK, DNAAF5, GPHRA, KDM4E, BLOC1S6, ZNF655, LHX2, FLVCR1, DENR, DAP3, NRN1, TCERG1, ACP1, NIFK, ZNF878, TOPBP1, E2F6, CCNA2, ESX1, THOC1, WDR33,
WDR76, GORAB, SUPV3L1, MYNN, POLR2C, PLG, PDIA4, RBMX, YTHDF2, TYW1, TMX3, HSP90B2P, LYPD8, ESF1, TP73, ZNF121, COPA, SCYL2, KBTBD2, EEF1B2, SPATS2, RAD51C, GAR1, CDK2, TMEM167B,
LRIF1, DSN1, CEP55, FBXO39, POC1A, DYNLT2, HSPD1, HTR4, SENP1, SMAD4, EIF2S3, TRIM32, MAP3K7, NT5DC2, REV1, HNRNPA2B1, NFXL1, TSHR, KIF4A, RFC4, ALG1, SSTR5, CDKAL1, UBA2, HSPA14,
MMP23B, XRN1, FASTKD1, UCHL5, TWIST1, UFM1, HSP90B1, SSX5, PLAA, PSMD1, DNAJC14, PABPC4L, ESCO2, SSX2B, KLHL28, MCM8, KIAA0586, CEP44, R3HCC1L, SNRPE, POLR1F, RPL7L1, NKRF, ZNF112, ZMYM1,
PHF5A, SSX4B, PSMA6, ADAMTSL4, DNAJC2, CMSS1, TP53RK, LSM8, HUS1, MASTL, CCDC15, RAN, SAP30, RMND5A, TOP3A, PAPOLA, MTA2, TRAIP, IPMK, NARS1, SRSF7, RNF216, CDC45, CBX2, DHX36,
PGBD1, MEX3C, RMND1, ERCC6L, MAK16, TAF1, SPC24, YRDC, ECT2, ZNF490, ORC2, DGUOK, TFRC, TRIB3, TOPORS, TXLNA, SLC25A32, TBX15, U2SURP, ZNF239, YARS1, NOL11, EIF2AK2, BCDIN3D, PRDX4,
ADAP1, RPF1, GPN1, RLF, POLQ, COQ10B, WDR5B, P4HB, GPHRB, STIL, CCT2, SSX4, CUL4B, RPLP0, ZDHHC4, MCMBP, KIFC1, MAMDC4, ZBTB2, ZBTB11, CEBPZ, DAXX, PSMA5, TRIAP1, ICE1,
CDCA3, INVS, ZNF830, CEP95, KPNA2, SMC1B, FUBP1, SLC30A6, ZXDB, NKAP, SLC1A5, HNRNPCL1, MAD2L1BP, TIMM8A, ABCC2, NME7, ALKBH1, H2AP, RCC1, CDKN2A, CUL2, SLC25A51, POLR2D, ZNF202, TAF7,
MICA, RPLP0P6, GTF3C3, HNRNPC, GANAB, HDGF, PRPF40A, TNFRSF13C, MED6, MTX3, NCAPG2, RIOK1, NUP153, LPCAT1, EIF2AK1, SNX25, RSL1D1, RRP15, NEK2, FANCF, SSX8P, SYTL5, FANCM, VPS54, UAP1,
KDM4A, HNRNPA1L2, DCLRE1C, MELK, TXNL1, MRPL42, ESPL1, LTV1, BUD31, TIMCC, GATAD1, ZNF708, ZNF99, KRAS, RINT1, TUBE1, TAS2R46, LAMP3, FXR1, RBM48, CEP57L1, SSX2, RNF169, PRELID3B, YME1L1,
ARMC10, ZSCAN22, CENPE, ZMPSTE24, SET, EIF3E, SERPINA7, GOSR1, CERS6, G2E3, P2RX5, SLC39A1, NME2, LYG1, TMED2, PRR3, KIF20A, SDAD1, EZH2, HNRNPR, NT5C3A, ZXDA, SCYL3, GTF2H3, BOD1,
SRFBP1, MCM10, HELB, POLR1A, BORCS8-MEF2B, PBDC1, HAUS2, ZNF566, RRAGC, TYW5, NCAPH, RSL24D1, HMMR, RAB1A, LRR1, PTP4A2, ARL9, RRN3, SRSF10, BRIX1, ANAPC4, PRRC2C, TFB2M, HSP90AB3P, NEIL3,
MMADHC, CASP8AP2, HSPE1, YARS2, RAD54L, ERGIC2, MTFR1, TICRR, MAD2L1, CEP162, RPL39, LIG4, TAS2R20, POLR3F, NDC1, CHEK2, TMPO, RIF1, FOXJ3, PHOSPHO2, RARS1, ZNF679, MOCS3, MTDH, THUMPD3,
LPAR4, WDR75, TERT, XPOT, ORC6, PPID, NUS1, AMZ2, DNAJC13, ZNF709, TAF4B, ZNF280C, ZNF419, ANAPC7, SLC35A3, POLR1H, RTCA, EDRF1, ZNF605, RAD50, GLRX2, GGPS1, ELMOD2, ZNF557, ZBTB41,
PTTG2, EIF3M, SMS, RRM1, TAF13, MTCP1, PDIK1L, ASNSD1, ANKRD26, MRPL51, USP9X, CENPI, PSMG3, ATG12, ECEL1, SUCO, RBM45, SCML2, KNTC1, CLGN, PPWD1, GEN1, CSPP1, KIF2C, PSMB4,
RELA, MBTPS2, STIP1, CACNA1I, SPC25, PARS2, MYO3A, EIF2B2, TRMT10C, H2AC19, USP1, CDC6, SHCBP1, RPE, PMPCB, TMEM70, LLPH, RNASEH1, HNRNPL, FKTN, USP16, FAM76B, BAG2, PRIM1, TMF1,
COA7, TUBGCP5, SKA1, ZNF207, E2F2, HMGB2, ZNF728, SLAIN2, MZT1, SMC4, NUP85, YAE1, CACNA1H, ULK4, ATM, UGCG, DTL, GXYLT1, ALKBH8, ARL5B, POLR3C, RCOR1, EPRS1, GATA5, HAT1,
ZBTB39, ZKSCAN5, TCEANC2, TAS2R30, FKBP14, DHRS2, CCDC77, GPATCH11, OIP5, MORC3, KLHL15, ZNF644, XRCC6, HOXC10, GOLGA5, NUP107, HPRT1, GNL3L, HSPH1, MMGT1, PUS7, HNRNPCL4, ADAMTS2, UTP6, SACK1D,
GAS2L3, AUNIP, ALMS1, EIF4H, TAS2R45, NUSAP1, RHEBL1, GLE1, MTERF1, CWC22, DNAH14, HJURP, ZDHHC21, GOPC, DHX29, GNL3, FANCB, ARL6, UPF3B, AK6, POLK, DNA2, VMA21, ZNF716, KLHL41,
XRCC5, TTI1, CACYBP, WDR36, EYA3, DDX1, PUS7L, PSMC1, DDX20, NUDT15, TBK1, SNRPB2, CCDC59, TLX1, GTSE1, KNSTRN, ADM2, LARP4, ZNF623, SLBP, INTS7, FAM133A, PUS10, ZRANB3, DCLRE1B,
SMN1, ZNF506, STT3A, TIPIN, PARPBP, MMS22L, ZNF3, RAE1, MCTS1, UBN2, CDC7, HNRNPA1, STAG1, CNOT10, PDCD5, GTF2H2C, PUM2, TAF12, HSPA9, ZNF770, ADAT2, EFNA3, NAA25, PEX11B, RBM26,
CENPN, CEP20, TUT4, MIER3, CAND1, LYPLA1, SUV39H2, HNRNPCL2, BOLL, CCP110, SMC3, ELP2, PAIP1, ZMYM5, SEC22A, PCDHB5, PSMD14, BCAP29, FADD, UBE3C, KLHL20, EME1, GLMN, MEP1B, TULP3,
ORMDL1, DIAPH3, HAO2, RAD18, GPBP1, GABPA, MPLKIP, ZNF117, MOB4, GTF2H2C_2, AFG3L2, ZW10, POLR2K, ANKRD13C, ZCCHC9, CNOT2, JRKL, CENPF, MYSM1, HAUS3, TRPM7, ZNF791, DNAJC16, H2AC18, ADAM17,
ZC3H8, SYCE2, WRAP73, CDK5, RBM44, INTS4, PHAX, LTN1, CHAT, TTF1, CD70, FKBPL, LRRCC1, NCAPG, PIK3CA, BHLHA15, ZBED4, ZNF146, E2F5, DDI2, MTBP, PSMD12, SFT2D3, MTO1, SLC35B3,
NME1-NME2, METTL18, PDK1, ZNF880, HRH4, MDM2, DHX9, POC5, SLC39A7, GINS1, NOP2, ZNF91, SMG5, UBXN8, ZNF367, PCNP, MSH6, UHMK1, LSM11, PCNA, BLZF1, CPSF6, NUB1, QSOX2, LBX1,
MTREX, ODF2L, ADNP2, CALU, COPS3, IQCB1, CHUK, BAZ1A, PITPNB, KIF18A, RBM4, SMG8, RNF103, RBM12, TEX30, RBBP5, MED1, PPIP5K2, PRMT5, GTF2H1, TEX10, HES3, HELZ2, POLA1, DNTTIP2,
UTP20, CCDC187, ZBTB35, COPB1, ZNF732, ATP6V1E2, EIF2A, TFG, TAS2R31, DCAF10, TNPO3, NCKAP1, IKBIP, GRPEL1, TROAP, DDIAS, ANKRA2, SLC36A4, CCNB1, IQGAP2, PTTG3P, MAGOHB, NUDCD1, ZNF107, COX19,
RPL9, CBX3, DSCC1, SLC6A3, NSUN3, CSNK1G1, LSG1, FAF2, JAG2, TENT2, OLA1, DHX8, GBE1, CDC73, PIBF1, ZNF473, PMM2, PSMA4, SSRP1, YWHAG, AP4E1, PPP1R14B, DDIT3, NOM1, PRKDC,
NOP56, MTIF2, CDC40, FAF1, EBF3, ATP11C, CDKN3, TANK, ILF2, TMEM68, PIGN, USO1, TAF1D, PSMC3IP, COX7A2L, PGBD2, TAS2R50, PGRMC2, MRPS17, DDX21, TRNT1, ZNF317, COMP, SKA3, CDCA5,
COPB2, YKT6, MKI67, ZNF354B, TARS1, BMP10, KIF11, ADNP, NONO, MRPL1, BRIP1, TPSG1, PPIL4, NDC80, CEP76, GALNT4, CNTRL, CCT4, DHX15, ZCCHC4, TAS2R13, PRPF3, UPRT, FAM186B, ZNF451,
PAK1IP1, ATL2, VPS33A, CISD2, TVP23C-CDRT4, ALG1L2, NOC3L, BZW2, PUM3, DDX46, ALG6, HINT1, EED, LMAN1, DCPH1, RAD1, PTGES3, ZSCAN12, ZNF569, FEN1, ZUP1, STYX, LIX1L, NEMP1, GTF2H2,
DBT, HFM1, TOP2A, ZNF136, ZBTB24, ZNF148, SEC31A, DDX55, ZNF718, KIF15, ITGB1BP2, KIF23, CKAP2, CHAC1, MCM7, RRP36, SCX, GCGR, SLC35D1, ALG8, NXT1, GFM2, PPP4R3B, PMS1, DNAJC9,
USP34, FASTKD3, KRR1, DLAT, HSPA8, SCFD1, METTL4, RNGTT, BBS10, HOXD9, FASTKD5, MICB, PEX1, PMS2, N4BP2, SUZ12, DDX52, MTRF1, FAM161A, M6PR, CDH17, RCOR2, MLLT11, PBK, CHD5,
TGS1, SEC22B, ZKSCAN4, METTL2A, SRP72, ODC1, SNX16, MTFR2, ZNF2, POLR1E, NAB2, USP48, MED23, CHAC2, CELF1, ZBTB26, PARP16, POSTN, CDK4, TAS2R36, RPGRIP1L, KIF7, LY6K, BBS12, UTP18,
LRRC59, ARL14EP, IQGAP3, CDC14C, TNFRSF18, RASA1, ASPM, IFT81, AAGAB, NUP205, RRH, ZNF726, ORC3, PHIP, ESCO1, KIF4B, ANKRD49, VCPIP1, PI4K2B, ABHD13, THAP2, FBP2, MRPL30, GNL2, TOMM22,
FAM133B, STRAP, CDKL4, PSPH, GNAI3, PRP4K, KIF14, CEP295, RECQL, CSE1L, BIRC5, IARS1, BCLAF1, VTA1, UBE2C, ZBTB6, POLD3, HNRNPA1L3, CLP1, CTAG1B, SSBP1, UBAP2L, RBAK, MOSPD1, SBNO1,
INHBE, TUBD1, FPGT, MRPL50, FIGNL1, MORF4L2, TPP2, TUBB, LARP1B, EIF3B, MAZ, NAA30, CDK7, CKS2, UBE2D3, ROCK2, HARS2, FANCI, UHRF2, TAS2R10, FARSB, H2BC13, SMC6, ZCCHC7, TXNRD1,
CCNF, BOD1L2, LAMTOR3, TPX2, NUF2, SNRPGP15, RPA3, TAF5, PLK4, ZNF418, NOL10, WDR43, RDH14, VRK1, BUB1, XRN2, NDUFAF7, PAXIP1, INHBB, FOXM1, CENPC, NPAT, ZNF281, CDK1, DPM1,
SSX1, OXSM, SPECC1L, USP33, RNMT, TBX5, IRAK1BP1, CCT8, SUMO1, ZFP91, XYLB, NMD3, TAF1L, MIS18A, VDAC1, EIF2S3B, NANP, ACOT7, RARS2, PSMA7, MGME1, NAT9, NOP58, NAA16, SSUH2,
MTHFS, RPF2, PIR, MEX3A, CDC20, FBXO5, PIGW, ACYP1, KDM4D, COL5A2, SLC30A7, RAB39A, TYW1B, PLPP5, SSBP4, DUSP19, RP9, DENND4A, SF3B1, RAD51AP1, TVP23B, MAGOH, GUF1, VCPKMT, RNF139,
YY2, GIN1, HERC4, ZNF786, CKS1B, ZFHX4, ZMYND19, GPATCH2, ASNS, ZNF729, EIF2AK3, UTP25, ZCCHC8, POLR1C, ACTN2, DONSON, SNW1, PTPRF, GABPB1, TXLNG, MPHOSPH10, TAF9, TIPRL, CCT6A, CHTOP,
SLC17A5, ERCC8, CARS1, PDS5A, ZNF493, TRIP13, CENPL, CNOT11, MRPS30, RRP1B, BRCC3, POLA2, MALT1, NME1, WDR35, SLC38A6, LIPT1, POT1, SYNCRIP, MGAT2, TVP23C, TMEM230, TTK, EIF2S2, NCAPD2,
ISG20L2, EXO1, BORA, SFR1, EPC2, TAS2R19, AIMP2, SRPK3, CENPP, ZNF486, HAX1, SNRNP40, MED17, LIN54, ABCB7, ZNF595, ATAD5, RPEL1, MATR3, EXOSC8, SUPT16H, RASA2, SMARCAD1, BUB1B, PTTG1,
DDX49, PIP4K2C, CSTF1, TAS2R33, FNIP1, MPHOSPH9, RNASEH2B, ZWILCH, NGDN, DEPDC1, NCBP2, ZNF208, WDHD1, NDUFA9, CHM, ZFP82, WTAP, SEC61G, GTPBP10, CCNT2, TBCA, XRCC2, RANBP1, CCT5, TATDN1,
SMCR8, POLR2B, METTL2B, CMPK1, SMCHD1, RANBP9, MFN1, XPNPEP3, AURKA, HNRNPH2, USP36, KPNB1, NUP155, CNIH4, TRMT11, BRCA1, TMEM126A, GNPDA2, TYMS, NUP160, WARS2, WDR3, WRN, SSR4, AP3S1,
PSMG1, WDR62, MCM6, ZBTB33, RPGR, NOL8, POP1, PHF3, EXOSC2, UQCRHL, HYAL3, ZMYM6, ATG5, TMX2, USPL1, SKIC3, SACK1G, SHMT2, ZFP69, PSMC6, PCDHB9, POLE2, UBE2W, DDX56, CDC14B,
POLH, PRPF4, ATAD2, E2F8, CCNB2, TMEM237, SNRNP48, COPG1, ASTE1, ZFP37, TNFAIP6, RHNO1, SMURF2, E2F7, LYAR, SRP68, NR1I3, NUFIP1, POC1B-GALNT4, GPATCH4, PTRH2, EOGT, CLCN5, ZKSCAN3, SUPT20H,
RBMX2, CDC5L, GTF3C4, DCAF17, THOC2, HMGXB4, RBM34, ETAA1, GMPS, CCT3, CHEK1, HOXD8, KIF20B, TNPO1, SAXO6, CEBPG, GBX1, GSC, IARS2, FDXACB1, MLH3, CDKN2C, PPHLN1, CDCA4, COIL,
RFC3, HRH1, ANAPC1, ZNF639, MEF2B, ELL3, SLC25A46, MNS1, MTMR2, FBXO43, EFTUD2, CKAP2L, DDX27, UQCRH, MRPL49, SLC25A52, CLSPN, NR2C2AP, XPO4, BMS1, OTUD3, KDELR3, SETX, USP25, ERH,
COPS2, ZNF410, P4HA1, PALB2, NVL, PGAM5, RPP40, SPAG5, TAAR1, ZNF735, SSX9P, ABCE1, CASP7, RAB33B, CHRNA9, PCDHB10, CENPU, RRN3P2, SLC30A2, NME2P1, EXTL2, CIP2A, CDC25C, RPAP3, WDR19,
CCNB1IP1, ZNF600, NAA20, METTL21C, TCP1, CERK, UXS1, GEMIN6, CPSF3, DNM1L, MASP2, KHDC4, IPPK, FASTKD2, KDM3A, LIN9, LRPPRC, VBP1, SSX6P, ABITRAM, TRIP12, SPAM1, TAS2R43, POGLUT3, ORC1,
RBM12B, SUMO2, ZNF184, PDIA6, HSPA4, ATF6, LSM5, FANCD2, FAT4, GTPBP4, INTS2, DCAF13, ACTR5, DBF4, PRIM2, WDSUB1, ITCH, XPO1, PURB, ZNF558, SEC63, EIF2B1, FAAP24, ATG4A, CDCA8,
HEXB, RPS18, MRPS35, RANBP2, MFGE8, SASS6, TTC21B, SETSIP

Study: PMC7876141
